oncostatin-M receptor binding
Mus musculus, Gene Ontology annotations

Binding to an oncostatin-M receptor.

Identifier: GO:0005147
Parent terms: is a cytokine receptor binding
Aspect: molecular function
Evidence codes: IEA electronic annotation; IMP mutant phenotype; ISO sequence orthology

Genes annotated directly (2):
- Il31 (interleukin 31): enables, IMP PMID:21182835
- Osm (oncostatin M): enables, IEA; ISO
